Organism: Homo sapiens
Source: Enrichr library Rummagene transcription factors
Set type: gene sets mined from supplementary tables of open-access papers
Resource: https://rummagene.com/

Genes (10):
ATG9B, CRYGN, DPP6, FASTK, GBX1, KCNH2, KMT2C, PRKAG2, PTPRN2, WDR86

Gene set: PMC4330385-supp Gkv024 nar-03005-x-2014-File010.pdf-70-ZNF467 ZNF467
Study: PMC4330385
